Organism: Homo sapiens
Source: Rat Genome Database disease ontology annotations
Evidence codes: IAGP association of genotype and phenotype; ISO sequence orthology

Genes annotated directly (2):
- AGXT (alanine--glyoxylate aminotransferase): ISO from OMIA PMID:1672096
- IKZF5 (IKAROS family zinc finger 5): IAGP from ClinVar; IAGP from OMIM; IAGP from ClinVar PMID:25741868

Disease: Thrombocytopenia 7
Identifier: DOID:9008457
Synonyms: THC7; thrombocytopenia, autosomal dominant, 7
Parent terms: is a thrombocytopenia
